# DUX4 (double homeobox 4)

Organism: Homo sapiens
Source: ChEA3 tissue library, fibroblast
Content: genes co-expressed with the factor in samples of this tissue

Co-expressed genes (300):
NLRP4 TGM6 WDR87 PRAMEF33 AC060834.2 TNRC18P3 SPATA31D1 AC008694.3 RS1 FAM197Y8 ENPP7 PROP1 DUSP8P2 IL13 GPR45 RP11-1223D19.5 OR4G11P VN1R87P REXO1L8P RP1-142F18.2 OR52E3P LLNLF-136C3.1 RP11-290L1.6 RP5-837O21.2 MTND4P20
GSTA10P LHFPL3 PLEKHG7 ACTR3BP6 RP11-159K7.1 SLC25A6P1 AC019178.3 GAPDHP52 RP11-191L9.5 R3HDM2P2 RFX6 THAP12P6 KLK12 DUX4L9 TMEM252 POU4F2 FGFBP2 RP11-417L14.1 TRAF6P1 SNX18P12 CCDC179 SLC22A7 MED15P6 CLEC6A RP11-333A23.2
U40455.1 DPPA5 MEIOSIN SLC6A10P SUCLG2P4 OR7E37P HAO2 USH2A FIGNL2 NF1P7 SLC16A11 FOXI2 UCP3 GIMAP4 C1orf87 DLX5 DUSP8P1 PNCK AC026369.1 CLEC12B RP11-1360M22.2 SPATA31D2P RP11-810K23.6 RP11-813N20.2 DUX4L16
OR4V1P FAM90A14 RP11-554D14.1 FAM90A5 CEACAM18 OR4G1P RP11-646J21.7 RNASE9 ANKRD26P2 RP1-272E8.2 AC006022.4 CH507-236L23.4 RP11-983G14.2 IFNWP18 OR4C14P CTD-2564P9.3 OR4A18P IGHV3-57 IGKV1-37 IGHEP1 AC062016.3 LRIT2 AC016907.2 OR6C74 OR13C8
RP11-127H13.1 OR5L2 RP11-589F4.2 MTND2P11 VN1R9P TSPY10 AC079776.6 MTCYBP20 MAGEA7P OR1X5P CLDN25 OR7E8P IGHV3-42 CCDC166 RP11-266I3.9 KRTAP12-2 CT45A2 FAM90A6P AGGF1P4 AC012075.1 AC016908.1 OR4C9P BECN1P2 C7orf33 KRTAP10-5
OR10T2 KRTAP4-6 IGHV1OR15-3 GLYATL3 RP11-810K23.10 AC092646.1 CRYAA OR9L1P PRSS58 UGT2B25P DUX4L20 DUX4L22 DUX4L23 DUX4L24 CYP11B2 OR4A46P TARS2P1 CTD-2343P13.1 RP3-492P14.2 OR52E6 RAC1P8 RP11-91K8.4 OR6B2 OR4A43P ZNF285CP
RP11-983G14.5 OR11H4 RP13-977E11.1 OR2M4 WBP1LP1 RP11-638L3.2 RP11-60C6.3 RP11-500M10.1 ANHX USP17L18 RP11-59E19.3 MGAT2P2 RP11-368M16.10 PHB1P17 RP11-61D1.3 FNDC3CP SLITRK2 GSTA7P DUX4L25 OR2M5 RP11-775A1.2 VN1R96P TRIM43CP RP4-555N2.4 OR9A1P
GTF2IP3 OR7E25P NR1H4 GUCA2B MTND4P34 AP001425.14 SALL4P2 OR4D11 CLDN17 VN1R5 OR5M8 CSHL1 CBLN4 TNP2 EIF2AP4 OR4K1 IL22RA2 GCSHP1 GHC-602D8.2 RP11-402P6.15 TUBAL3 SSU72L2 MAGEB16 DSCR4 RP11-68L18.2
RP11-90K18.1 AC007115.3 RP11-81M19.1 THAP12P5 NXNP1 OR4D7P TRIM49D2 POM121L8P HM190170.1 EXOGP1 RP11-659P15.2 STATH NKX6-3 RP11-314A15.2 MS4A8 RP11-126O22.4 SPPL2C RP11-382F24.1 NIPA2P1 RP11-536C10.20 VSIG8 UGT2A3 CTC-344H19.6 OR1G1 SNTN
RP11-321E2.8 MROH2A DUX4L35 SLC38A8 OR52M2P SCGB1D1 PRR20C PGBP FGF3 REXO1L12P CICP18 CCDC63 TAS2R62P NMNAT1P2 BSNDP4 AC073135.8 CICP6 AC103564.6 SIGLEC28P ABC7-42418200C9.1 CLEC19A RP13-266I11.1 EIF4BP4 TSPY3 CCDC187
RP11-294C11.1 NRG2 AC069513.1 CENPUP1 AC098826.5 RP11-119H12.3 RP11-342M3.2 RP11-885B4.2 GOLGA8CP AC079355.1 MYO5BP2 AGGF1P5 GOLGA6B ZDHHC20P4 TUBA3GP FOXD4L4 RP11-404F10.6 OR2Y1 PPP1R14BP5 UGT2B26P PVALEF LCN6 CYP1D1P CTD-2557P19.4 MAGEA11
GGT3P MRGPRX4 FAM90A24 KRABD5P1 PPP1R26P4 PTCD2P2 EXOC3L4 RP11-15K19.2 SERPINA4 FAM90A27P TCP10L3 CXCR2P1 RP11-550A9.1 RP11-463J7.1 RP11-643A5.1 RP13-359K18.1 NENFP3 TGM7 MTND5P34 RP11-774G5.1 RP11-758H6.1 SLC9B1P2 RP11-265D19.8 KRT37 MTCYBP8
